Organism: Mus musculus
Source: Mouse Genome Informatics, Mammalian Phenotype annotations of single-gene genotypes

Genes whose perturbation gives this phenotype (1):
- Slc17a9 (solute carrier family 17, member 9): Slc17a9<tm1Nomu>/Slc17a9<tm1Nomu> PMID:25331291

Further genes annotated to more specific terms (142):
- Pah (phenylalanine hydroxylase)
- Cacna1a (calcium channel, voltage-dependent, P/Q type, alpha 1A subunit)
- Crh (corticotropin releasing hormone)
- Pnkd (paroxysmal nonkinesiogenic dyskinesia)
- Nos3 (nitric oxide synthase 3, endothelial cell)
- nm3
- Lpar1 (lysophosphatidic acid receptor 1)
- Chga (chromogranin A)
- Tnc (tenascin C)
- Gch1 (GTP cyclohydrolase 1)
- Sorcs2 (sortilin-related VPS10 domain containing receptor 2)
- Slitrk2 (SLIT and NTRK-like family, member 2)
- Slc18a2 (solute carrier family 18 (vesicular monoamine), member 2)
- Erbb3 (erb-b2 receptor tyrosine kinase 3)
- Miat (myocardial infarction associated transcript (non-protein coding))
- Dbh (dopamine beta hydroxylase)
- Mdk (midkine)
- Aqp4 (aquaporin 4)
- Foxp2 (forkhead box P2)
- Drd2 (dopamine receptor D2)
- Vav3 (vav guanine nucleotide exchange factor 3)
- Ffar3 (free fatty acid receptor 3)
- Tafa1 (TAFA chemokine like family member 1)
- Adipoq (adiponectin, C1Q and collagen domain containing)
- Acvrl1 (activin A receptor, type II-like 1)
- Atp7a (ATPase, copper transporting, alpha polypeptide)
- Arrdc3 (arrestin domain containing 3)
- Pgam5 (phosphoglycerate mutase family member 5)
- Plat (plasminogen activator, tissue)
- Kl (klotho)
- Alkal2 (ALK and LTK ligand 2)
- Celf6 (CUGBP, Elav-like family member 6)
- Mecp2 (methyl CpG binding protein 2)
- Kcnj6 (potassium inwardly-rectifying channel, subfamily J, member 6)
- Stat6 (signal transducer and activator of transcription 6)
- En1 (engrailed 1)
- Ubr3 (ubiquitin protein ligase E3 component n-recognin 3)
- Rnf180 (ring finger protein 180)
- Bmal1 (basic helix-loop-helix ARNT like 1)
- Per1 (period circadian clock 1)
- Drd3 (dopamine receptor D3)
- Mrap2 (melanocortin 2 receptor accessory protein 2)
- Rims2 (regulating synaptic membrane exocytosis 2)
- Nenf (neuron derived neurotrophic factor)
- Ube3a (ubiquitin protein ligase E3A)
- Cmya5 (cardiomyopathy associated 5)
- Tor1a (torsin family 1, member A (torsin A))
- Cdh2 (cadherin 2)
- Snca (synuclein, alpha)
- Agrp (agouti related neuropeptide)
- Hprt1 (hypoxanthine phosphoribosyltransferase 1)
- Hdc (histidine decarboxylase)
- Vps35 (VPS35 retromer complex component)
- Ntf3 (neurotrophin 3)
- C2cd5 (C2 calcium-dependent domain containing 5)
- Braf (B-Raf proto-oncogene, serine/threonine kinase)
- Rtl4 (retrotransposon Gag like 4)
- Chrm1 (cholinergic receptor, muscarinic 1, CNS)
- Slc23a2 (solute carrier family 23 (nucleobase transporters), member 2)
- Ntsr1 (neurotensin receptor 1)
- Cntnap4 (contactin associated protein-like 4)
- Taar1 (trace amine-associated receptor 1)
- Fyn (Fyn proto-oncogene, Src family tyrosine kinase)
- Lag3 (lymphocyte-activation gene 3)
- Ucp2 (uncoupling protein 2 (mitochondrial, proton carrier))
- Snap25 (synaptosomal-associated protein 25)
- Oprl1 (opioid receptor-like 1)
- Maf1 (MAF1 homolog, negative regulator of RNA polymerase III)
- Ppargc1a (peroxisome proliferative activated receptor, gamma, coactivator 1 alpha)
- Spr (sepiapterin reductase)
- Hnl (hypothalamic norepinephrine level)
- Pdc (phosducin)
- Gpr37 (G protein-coupled receptor 37)
- Adh7 (alcohol dehydrogenase 7 (class IV), mu or sigma polypeptide)
- Tacr1 (tachykinin receptor 1)
- Prkaa2 (protein kinase, AMP-activated, alpha 2 catalytic subunit)
- Sgce (sarcoglycan, epsilon)
- Hipk2 (homeodomain interacting protein kinase 2)
- Pts (6-pyruvoyl-tetrahydropterin synthase)
- Nr3c1 (nuclear receptor subfamily 3, group C, member 1)
- Slc6a2 (solute carrier family 6 (neurotransmitter transporter, noradrenalin), member 2)
- Slitrk1 (SLIT and NTRK-like family, member 1)
- Lrrk2 (leucine-rich repeat kinase 2)
- Hint2 (histidine triad nucleotide binding protein 2)
- Chgb (chromogranin B)
- Pla2g4a (phospholipase A2, group IVA (cytosolic, calcium-dependent))
- Phox2b (paired-like homeobox 2b)
- Grm2 (glutamate receptor, metabotropic 2)
- Nr4a2 (nuclear receptor subfamily 4, group A, member 2)
- Pink1 (PTEN induced putative kinase 1)
- Sstr2 (somatostatin receptor 2)
- Pnmt (phenylethanolamine-N-methyltransferase)
- Comt (catechol-O-methyltransferase)
- Tgfb2 (transforming growth factor, beta 2)
- Ptger1 (prostaglandin E receptor 1 (subtype EP1))
- Nppa (natriuretic peptide type A)
- Cyp11a1 (cytochrome P450, family 11, subfamily a, polypeptide 1)
- Htr1a (5-hydroxytryptamine (serotonin) receptor 1A)
- Mc2r (melanocortin 2 receptor)
- Il6 (interleukin 6)
- Agtr2 (angiotensin II receptor, type 2)
- Apba1 (amyloid beta precursor protein binding family A member 1)
- Ddc (dopa decarboxylase)
- Vav2 (vav guanine nucleotide exchange factor 2)
- Adgrl3 (adhesion G protein-coupled receptor L3)
- Ly6e (lymphocyte antigen 6 family member E)
- Gnas (GNAS complex locus)
- Esr2 (estrogen receptor 2 (beta))
- Slc25a12 (solute carrier family 25 (mitochondrial carrier, Aralar), member 12)
- Chrm5 (cholinergic receptor, muscarinic 5)
- Adcyap1 (adenylate cyclase activating polypeptide 1)
- Th (tyrosine hydroxylase)
- Prkn (parkin RBR E3 ubiquitin protein ligase)
- Gpr88 (G-protein coupled receptor 88)
- Gstm1 (glutathione S-transferase, mu 1)
- Lrtm2 (leucine-rich repeats and transmembrane domains 2)
- Vgf (VGF nerve growth factor inducible)
- Fto (FTO alpha-ketoglutarate dependent dioxygenase)
- Arhgef10 (Rho guanine nucleotide exchange factor 10)
- Gjb6 (gap junction protein, beta 6)
- Fez1 (fasciculation and elongation protein zeta 1)
- Cd81 (CD81 antigen)
- Aldh7a1 (aldehyde dehydrogenase family 7, member A1)
- Epas1 (endothelial PAS domain protein 1)
- Pomc (pro-opiomelanocortin-alpha)
- Cdnf (cerebral dopamine neurotrophic factor)
- Calca (calcitonin/calcitonin-related polypeptide, alpha)
- Cm (coloboma deletion region)
- Rora (RAR-related orphan receptor alpha)
- Park7 (Parkinson disease (autosomal recessive, early onset) 7)
- Pitx3 (paired-like homeodomain transcription factor 3)
- Prl (prolactin)
- Egln3 (egl-9 family hypoxia-inducible factor 3)
- Drd4 (dopamine receptor D4)
- Mapk10 (mitogen-activated protein kinase 10)
- Khdrbs2 (KH domain containing, RNA binding, signal transduction associated 2)
- Npas2 (neuronal PAS domain protein 2)
- Maoa (monoamine oxidase A)
- Slc6a3 (solute carrier family 6 (neurotransmitter transporter, dopamine), member 3)
- Slc22a3 (solute carrier family 22 (organic cation transporter), member 3)
- Sh3kbp1 (SH3-domain kinase binding protein 1)
- Lep (leptin)

Phenotype: abnormal catecholamine level
any anomaly in the amount of catecholamines, including adrenaline, noradrenaline and L-dopamine; catecholamines are act as hormones or neurotransmitters and are derived from the amino acid tyrosine
Identifier: MP:0011479
Parent terms: is a abnormal homeostasis
Child terms with annotated genes: abnormal dopamine level (93); abnormal adrenaline level (29); abnormal noradrenaline level (61); abnormal urine catecholamine level (9)
